GO term: Swi5-Sfr1 complex
Species: Saccharomyces cerevisiae S288C
Database: Gene Ontology annotations
Description: A conserved DNA recombinase mediator complex that contains two Swi5 monomers and one Sfr1 monomer in Schizosaccharomyces, or orthologs thereof (e.g. Sae3p and Mei5p in Saccharomyces).
Identifier: GO:0032798
Synonyms: Sae3-Mei5 complex
Parent terms: is a DNA recombinase mediator complex; is a nuclear protein-containing complex; part of nuclear chromosome; part of chromatin
Aspect: cellular component
Evidence codes: IPI physical interaction

Genes annotated directly (2):
- MEI5 (Mei5p): part of, IPI PMID:15620352
- SAE3 (Sae3p): part of, IPI PMID:15620352
